Organism: Homo sapiens
Source: DisGeNET, all sources
Class: Neoplastic Process

Score 0.1 to 0.3 (1):
- ERBB2 (erb-b2 receptor tyrosine kinase 2)

Score below 0.1, mostly text-mined (77):
- CYP2A6 (cytochrome P450 family 2 subfamily A member 6)
- KDR (kinase insert domain receptor)
- MET (MET proto-oncogene, receptor tyrosine kinase)
- CXCL12 (C-X-C motif chemokine ligand 12)
- RUNX3 (RUNX family transcription factor 3)
- ERCC1 (ERCC excision repair 1, endonuclease non-catalytic subunit)
- PDCD1 (programmed cell death 1)
- TYMS (thymidylate synthetase)
- VEGFA (vascular endothelial growth factor A)
- CD274 (CD274 molecule)
- CHPT1 (choline phosphotransferase 1)
- DHDDS (dehydrodolichyl diphosphate synthase subunit)
- PARP1 (poly(ADP-ribose) polymerase 1)
- ALB (albumin)
- CALCR (calcitonin receptor)
- CALR (calreticulin)
- CD69 (CD69 molecule)
- CDH17 (cadherin 17)
- CTNNB1 (catenin beta 1)
- NQO1 (NAD(P)H quinone dehydrogenase 1)
- TYMP (thymidine phosphorylase)
- EGFR (epidermal growth factor receptor)
- EGR2 (early growth response 2)
- ERCC2 (ERCC excision repair 2, TFIIH core complex helicase subunit)
- MTOR (mechanistic target of rapamycin kinase)
- FUT1 (fucosyltransferase 1 (H blood group))
- GCKR (glucokinase regulator)
- HNF4A (hepatocyte nuclear factor 4 alpha)
- IKBKB (inhibitor of nuclear factor kappa B kinase subunit beta)
- IL1B (interleukin 1 beta)
- IL1RN (interleukin 1 receptor antagonist)
- IL6ST (interleukin 6 cytokine family signal transducer)
- IL10 (interleukin 10)
- IL17A (interleukin 17A)
- KCNQ1 (potassium voltage-gated channel subfamily Q member 1)
- EPCAM (epithelial cell adhesion molecule)
- MB (myoglobin)
- MLH1 (mutL homolog 1)
- MMP2 (matrix metallopeptidase 2)
- MMP9 (matrix metallopeptidase 9)
- NARS1 (asparaginyl-tRNA synthetase 1)
- GNE (glucosamine (UDP-N-acetyl)-2-epimerase/N-acetylmannosamine kinase)
- NME1 (NME/NM23 nucleoside diphosphate kinase 1)
- SERPINA5 (serpin family A member 5)
- SERPINE2 (serpin family E member 2)
- PIK3CA (phosphatidylinositol-4,5-bisphosphate 3-kinase catalytic subunit alpha)
- POU2F2 (POU class 2 homeobox 2)
- MAPK3 (mitogen-activated protein kinase 3)
- LGMN (legumain)
- ROBO1 (roundabout guidance receptor 1)
- CCL5 (C-C motif chemokine ligand 5)
- SGCB (sarcoglycan beta)
- SLC6A8 (solute carrier family 6 member 8)
- TGM2 (transglutaminase 2)
- THAS (thoracoabdominal syndrome)
- UMPS (uridine monophosphate synthetase)
- XRCC1 (X-ray repair cross complementing 1)
- CXCR4 (C-X-C motif chemokine receptor 4)
- SLC16A4 (solute carrier family 16 member 4)
- SLC16A3 (solute carrier family 16 member 3)
- SCO2 (synthesis of cytochrome C oxidase 2)
- LRPPRC (leucine rich pentatricopeptide repeat containing)
- NDRG1 (N-myc downstream regulated 1)
- IGF2BP2 (insulin like growth factor 2 mRNA binding protein 2)
- SIRT1 (sirtuin 1)
- SMUG1 (single-strand-selective monofunctional uracil-DNA glycosylase 1)
- PLA2G15 (phospholipase A2 group XV)
- FOXP3 (forkhead box P3)
- CLDN18 (claudin 18)
- ACSS2 (acyl-CoA synthetase short chain family member 2)
- ZNF703 (zinc finger protein 703)
- SPNS1 (SPNS lysolipid transporter 1, lysophospholipid)
- ACCS (1-aminocyclopropane-1-carboxylate synthase homolog (inactive))
- SCIN (scinderin)
- MIRLET7B (microRNA let-7b)
- MIR21 (microRNA 21)
- MIR760 (microRNA 760)

Disease: Malignant neoplasm of stomach stage IV
UMLS: C0278498
